Set: Rheumatoid_arthritis_disease_specific_synovial_fibroblast
Species: Homo sapiens
Database: Enrichr library Jensen TISSUES
Set type: genes or proteins expressed in a tissue or cell type
Resource: http://tissues.jensenlab.org/

Genes (11):
CXCL8, HSA-MIR-323A-3P, IL17A, IL1B, IL6, MACIR, MMP1, MMP3, PMFBP1, TNF, UBE2D1
